purine ribonucleotide salvage
Xenopus tropicalis, Gene Ontology annotations

Any process which produces a purine ribonucleotide from derivatives of it, without de novo synthesis.

Identifier: GO:0106380
Parent terms: is a purine ribonucleotide biosynthetic process; is a purine nucleotide salvage
Child terms with annotated genes: GMP salvage (1); IMP salvage (4); AMP salvage (4)
Aspect: biological process
Evidence codes: IEA electronic annotation

Genes annotated directly (3):
- ampd1 (adenosine monophosphate deaminase 1): acts upstream of or within, IEA
- ampd2 (adenosine monophosphate deaminase 2): acts upstream of or within, IEA
- ampd3 (adenosine monophosphate deaminase 3): acts upstream of or within, IEA

Further genes annotated to more specific terms (5):
adk, aprt, aprtl, hprt1, LOC100145149
